Chitinophaga pinensis DSM 2588: curated Gene Ontology annotations
Source: UniProt-GOA
Evidence codes: EXP inferred from experiment; IDA direct assay; ISS sequence or structural similarity

2-oxoglutarate-dependent dioxygenase activity (molecular function, GO:0016706)
- Cpin_2834 (L-lysine 4-hydroxylase): enables, IDA

aminopeptidase activity (molecular function, GO:0004177)
- Cpin_0261 (Proline iminopeptidase): enables, ISS

phosphoglycerol geranylgeranyltransferase activity (molecular function, GO:0047294)
- Cpin_0373 (Geranylgeranylglyceryl phosphate synthase): enables, EXP PMID:24684232
